Organism: Rattus norvegicus
Source: miEAA, miRWalk Pathways mature

microRNAs (3):
rno-miR-125a-3p rno-miR-455-5p rno-miR-125a-5p

microRNA set: WP632 Cholesterol metabolism
